positive regulation of leukocyte chemotaxis
Canis lupus familiaris, Gene Ontology annotations

Any process that activates or increases the frequency, rate, or extent of leukocyte chemotaxis.

Identifier: GO:0002690
Synonyms: positive regulation of immune cell chemotaxis; positive regulation of leucocyte chemotaxis; up regulation of leukocyte chemotaxis; up-regulation of leukocyte chemotaxis; upregulation of leukocyte chemotaxis
Parent terms: is a positive regulation of leukocyte migration; is a regulation of leukocyte chemotaxis; is a positive regulation of chemotaxis
Regulates: positively regulates leukocyte chemotaxis
Child terms with annotated genes: positive regulation of macrophage chemotaxis (10); positive regulation of mast cell chemotaxis (5); positive regulation of granulocyte chemotaxis (13); positive regulation of monocyte chemotaxis (15); positive regulation of lymphocyte chemotaxis (9); positive regulation of dendritic cell chemotaxis (7)
Aspect: biological process
Evidence codes: IEA electronic annotation

Genes annotated directly (2):
- F2RL1 (F2R like trypsin receptor 1): involved in, IEA
- ZNF580 (zinc finger protein 580): involved in, IEA

Further genes annotated to more specific terms (51):
A0A8I3Q4R3, ADAM10, AIF1, AKIRIN1, C3AR1, C5AR1, CALR, CAMK1D, CCL19, CCL21, CCL3, CCR1, CCR2, CCR6, CCR7, CMKLR1, CREB3, CSF1, CX3CR1, CXCL10, CXCL12, CXCL13, CXCL17, DAPK2, DEFB124,
FPR2, GAS6, HMGB1, IL12A, IL23A, LGMN, MCU, MOSPD2, MSTN, OXSR1, PGF, PTK2B, RAC2, RARRES2, S100A14, SERPINE1, SPI1, STK39, THBS4, TRPV4, VEGFA, VEGFB, VEGFC, VEGFD, WNK1,
WNT5A
